ADP-specific glucokinase activity (GO:0043843)
Mus musculus, miEAA, GO Annotations indirect mature

microRNAs (8):
- mmu-miR-1970
- mmu-miR-24-3p
- mmu-miR-301b-3p
- mmu-miR-466b-5p
- mmu-miR-466c-5p
- mmu-miR-466n-3p
- mmu-miR-466o-5p
- mmu-miR-599
